GO term: reorganization of cellular membranes to establish viral sites of replication
Species: Rattus norvegicus
Database: Gene Ontology annotations
Description: A process in intracellular membranes are reorganized by viral proteins that perturb membrane integrity and can cause an extensive rearrangement of cellular membranes, forming membranous webs, which are thought to be the site of replication or certain viruses, for example the HPV virus.
Identifier: GO:0140754
Parent terms: is a symbiont-mediated perturbation of host membrane
Aspect: biological process
Evidence codes: ISO sequence orthology

Genes annotated directly (1):
- Pi4ka (phosphatidylinositol 4-kinase alpha): involved in, ISO
